Set: TG(18:1(9Z)/18:3(6Z,9Z,12Z)/20:5(5Z,8Z,11Z,14Z,17Z))
Species: Homo sapiens
Database: Harmonizome dataset HMDB Metabolites of Enzymes
Link: http://www.hmdb.ca/metabolites/HMDB50037
Set type: metabolite
Association: protein-metabolite associations by manual literature curation
Measurement: association by literature curation

Genes (34):
- CETP (cholesteryl ester transfer protein)
- LIPC (lipase C, hepatic type)
- APOA4 (apolipoprotein A4)
- PLB1 (phospholipase B1)
- CES1 (carboxylesterase 1)
- MOGAT3 (monoacylglycerol O-acyltransferase 3)
- MOGAT2 (monoacylglycerol O-acyltransferase 2)
- PNLIPRP2 (pancreatic lipase related protein 2 (gene/pseudogene))
- DGAT2 (diacylglycerol O-acyltransferase 2)
- APOE (apolipoprotein E)
- LIPA (lipase A, lysosomal acid type)
- MGLL (monoglyceride lipase)
- CD36 (CD36 molecule (CD36 blood group))
- CPT2 (carnitine palmitoyltransferase 2)
- PNLIPRP1 (pancreatic lipase related protein 1)
- MOGAT1 (monoacylglycerol O-acyltransferase 1)
- LIPG (lipase G, endothelial type)
- P4HB (prolyl 4-hydroxylase subunit beta)
- DGAT1 (diacylglycerol O-acyltransferase 1)
- CEL (carboxyl ester lipase)
- CPT1B (carnitine palmitoyltransferase 1B)
- APOB (apolipoprotein B)
- APOA5 (apolipoprotein A5)
- PNLIP (pancreatic lipase)
- SLC27A1 (solute carrier family 27 member 1)
- LPL (lipoprotein lipase)
- PNPLA4 (patatin like domain 4, phospholipase and triacylglycerol lipase)
- APOC3 (apolipoprotein C3)
- LIPE (lipase E, hormone sensitive type)
- CPT1A (carnitine palmitoyltransferase 1A)
- LIPF (lipase F, gastric type)
- PNPLA3 (patatin like domain 3, 1-acylglycerol-3-phosphate O-acyltransferase)
- APOA1 (apolipoprotein A1)
- MTTP (microsomal triglyceride transfer protein)
